Kinase: MAPK11 (mitogen-activated protein kinase 11)
Organism: Homo sapiens
Source: KEA3, PhosD.All library
Content: substrates predicted by PhosD

Predicted substrates (382):
ABL1, ABL2, AKT1, AKT2, AMBRA1, ANKRD13A, ANKRD13B, ANKRD2, ANKS1A, ANKS1B, AP1B1, AP1G1, AP1G2, AP2A1, AP2A2, AP2B1, AP3D1, AR, ARFGEF1, ARHGAP12, ARHGEF5, ARHGEF7, ARMC8, ARNT, ARNT2,
ATF2, ATM, ATP6V1H, ATR, ATXN10, AURKA, AURKB, BAIAP2, BARD1, BCL6, BCR, BHLHE41, BLK, BMAL1, BMX, BRAF, BTK, BUB3, BZW2, CAND1, CD2AP, CDK1, CDK12, CDK5, CDKN2A,
CEBPA, CEBPB, CHUK, CILK1, CIP2A, CLTC, CLTCL1, CNOT9, COPB1, COPB2, CPNE6, CPSF6, CPSF7, CREB1, CRK, CRKL, CSE1L, CSK, CSNK1A1, CSNK2A1, CTNNB1, CTNND1, CTTN, CUL7, DAXX,
DCAF6, DDB1, DNAAF5, DOCK4, EEF2K, EGFR, EIF2AK2, EIF2AK4, EIF2B5, EIF3B, ELAVL1, ELAVL3, ELAVL4, EPAS1, EPHA2, EPS8, ERBB2, ERBB3, ERBB4, ESR1, ESRRA, EWSR1, FBXW7, FER, FES,
FGR, FOS, FRK, FUS, FYN, G3BP1, GCN1, GNB1, GNB2, GRAP2, GRB2, GRK2, GSK3B, GTF3C2, HBP1, HCK, HEATR3, HIF1A, HIF3A, HMGB1, HMGB2, HNF4A, HNRNPA1, HNRNPH1, HTT,
HUWE1, IBTK, IGF1R, IGFBP3, IKBKB, ILK, IPO11, IPO13, IPO4, IPO5, IPO7, IPO8, IPO9, ITCH, ITK, ITSN2, JAK1, JAK2, JDP2, JUN, JUP, KPNA1, KPNA2, KPNB1, LCK,
LRP1, LRRK1, LTN1, LYN, MAFF, MAFG, MAFK, MAP2K1, MAP2K2, MAP2K3, MAP2K4, MAP3K12, MAP3K14, MAP3K3, MAP4K1, MAP4K4, MAPK1, MAPK11, MAPK12, MAPK13, MAPK14, MAPK15, MAPK3, MAPK4, MAPK6,
MAPK8, MAPK8IP1, MAPK8IP2, MAPK9, MAPKAPK2, MAPKAPK3, MARK2, MARK4, MAST1, MATK, MATR3, MAX, MED16, MET, MKNK1, MLST8, MMS19, MNMIP1, MON2, MSC, MTOR, MYC, MYO1F, NBEAL2, NCAPG2,
NCK1, NCK2, NCOA1, NCOA2, NCOA3, NEDD4L, NFKB1, NFKB2, NLE1, NONO, NOTCH1, NOXA1, NR0B2, NR1H3, NR1I3, NR2C2, NR2E3, NR2F2, NR2F6, NR3C1, NR3C2, NR4A1, NSD2, NTRK2, NUCLEOLIN,
OXSR1, PABPC4, PAK1, PDGFRA, PDGFRB, PDPK1, PER1, PIK3C2A, PIK3C2B, PIK3CB, PIK3R1, PIK3R2, PIM1, PKN1, PLA2G4A, PLAA, PLCG1, PLCG2, PLCH1, PLK1, PPARG, PPARGC1A, PPP1R13L, PPP2R1A, PPP2R1B,
PPP2R2A, PPP2R5C, PPP2R5E, PRKAA1, PRKAA2, PRKACA, PRKCA, PRKCB, PRKCD, PRKCE, PRKCZ, PRKD1, PRKDC, PSMD2, PTK2, PTK2B, PTK6, PUF60, RACK1, RAF1, RALYL, RANGAP1, RAP1GDS1, RARA, RASA1,
RASGRP3, RASSF1, RBM10, RBM14, RBM41, RBPMS, RET, RICTOR, RIOK1, RIOK2, RIPK1, ROR1, ROS1, RPS6KA1, RPS6KA2, RPS6KA3, RPS6KA5, RPS6KB1, RPS6KB2, RPTOR, RUSC2, RXRB, SAAL1, SART3, SEC13,
SF3B4, SFPQ, SGK1, SH3GL2, SH3GL3, SH3KBP1, SLA, SLA2, SMARCE1, SMURF2, SNX9, SORBS2, SP1, SRC, SREBF1, SREBF2, SRPK1, SRPK2, SRSF5, SSB, STAM2, STK16, STK24, STK26, STRAP,
SUZ12, SYK, SYT1, TAOK3, TBK1, TBP, TCF4, THADA, TJP1, TJP2, TNK2, TNPO1, TNPO2, TNPO3, TONSL, TRPV1, TRPV5, TTI1, TTI2, UBASH3A, UBASH3B, ULK1, USP9X, VAC14, VAV1,
VAV2, VAV3, VDR, VRK1, WDR26, WDR37, WWP1, WWP2, XBP1, XPO1, XPO4, XPO5, XPO6, XPO7, XPOT, YES1, YY1, ZAP70, ZBTB1, ZBTB16, ZBTB20, ZBTB3, ZBTB9, ZHX1, ZNF165,
ZNF184, ZNF197, ZNF212, ZNF282, ZNF383, ZNF483, ZNF496
